# cellular response to insulin-like growth factor stimulus

Organism: Mus musculus
Source: Gene Ontology annotations
Aspect: biological process
Evidence codes: IEA electronic annotation; IMP mutant phenotype; ISO sequence orthology; ISS sequence or structural similarity

Any process that results in a change in state or activity of a cell (in terms of movement, secretion, enzyme production, gene expression, etc.) as a result of an insulin-like growth factor stimulus.

Genes annotated directly (8):
- Cfl1 (cofilin 1, non-muscle): involved in, ISO; IEA
- Igf1r (insulin-like growth factor I receptor): involved in, ISO
- Crk (Crk proto-oncogene, adaptor protein): involved in, ISO; IEA
- Slc25a33 (solute carrier family 25, member 33): involved in, ISS; IEA; ISO
- Igf1 (insulin-like growth factor 1): acts upstream of or within, IMP PMID:21677284
- Ctnnb1 (catenin beta 1): involved in, ISO
- Syap1 (synapse associated protein 1): involved in, ISS; IEA; ISO
- Pten (phosphatase and tensin homolog): involved in, ISO

Genes annotated directly: involved in, IEA (7):
- Cacna2d3 (calcium channel, voltage-dependent, alpha2/delta subunit 3)
- Ccna2 (cyclin A2)
- Creb1 (cAMP responsive element binding protein 1)
- Fbn1 (fibrillin 1)
- Ghsr (growth hormone secretagogue receptor)
- Itgb3 (integrin beta 3)
- Tgfb1 (transforming growth factor, beta 1)

Identifier: GO:1990314
Synonyms: cellular response to insulin-like growth factor
Parent terms: is a cellular response to peptide hormone stimulus
